resistance to chemicals: decreased (berberine)
Saccharomyces cerevisiae S288C, Saccharomyces Genome Database phenotype annotations

Parent terms: is a resistance to chemicals: decreased

Genes whose perturbation gives this phenotype (2):
- BCK1 (mitogen-activated protein kinase kinase kinase BCK1): null, classical genetics PMID:18486603
- SLT2 (mitogen-activated serine/threonine-protein kinase SLT2): null, classical genetics PMID:18486603
